Organism: Xenopus tropicalis
Source: Alliance of Genome Resources disease annotations
Evidence codes: IEA electronic annotation

Associated genes (1):
- nr6a1 (nuclear receptor subfamily 6 group A member 1): implicated via orthology, IEA based on NR6A1 (Hsa)

Disease: oculovertebral syndrome
A syndrome characterized by variable expressivity of uveal coloboma, often associated with other ocular abnormalities, and missing vertebrae in the thoracic and/or lumber spine that has material basis in heterozygous mutation in the NR6A1 gene on chromosome 9q33.
Identifier: DOID:0070822
Synonyms: OVS
Parent terms: is a autosomal dominant disease; is a syndrome; is a Musculoskeletal Abnormalities; is a Eye Abnormalities
